# non-syndromic X-linked intellectual disability 93

Organism: Drosophila melanogaster
Source: Alliance of Genome Resources disease annotations
Evidence codes: IEA electronic annotation

A non-syndromic X-linked intellectual disability characterized by mild to moderate intellectual disability and macrocephaly that has material basis in hemizygous mutation in the BRWD3 gene on chromosome Xq21.1.

Associated genes (1):
- BRWD3 (BRWD3): implicated via orthology, IEA based on BRWD3 (Hsa)

Identifier: DOID:0112045
Synonyms: BRWD3-related condition; BRWD3-related disorder; INTELLECTUAL DISABILITY, X-LINKED 93; MRX93; XLID93; X-linked intellectual developmental disorder 93
Parent terms: is a non-syndromic X-linked intellectual disability; is a X-linked recessive disease; is a Macrocephaly
